Organism: Mus musculus
Source: MSigDB 2026.2.Mm, Mammalian Phenotype Ontology

Members (6):
- Lepr (leptin receptor)
- Abcd1 (ATP-binding cassette, sub-family D member 1)
- Arid5b (AT-rich interaction domain 5B)
- Nr3c1 (nuclear receptor subfamily 3, group C, member 1)
- B4galt1 (UDP-Gal:betaGlcNAc beta 1,4- galactosyltransferase, polypeptide 1)
- Drd2 (dopamine receptor D2)

Gene list: MP_ABNORMAL_ADRENAL_GLAND_ZONA_RETICULARIS_MORPHOLOGY
any structural anomaly of the inner zone of the adrenal cortex that produces the enzymes that convert pregnenolone, a 21-carbon steroid, to 19-carbon steroids
Exact source: MP:0008295
